GSTT2B (Homo sapiens): relations recorded in curated interaction databases

GSTT2B interacts with CARD9 (IntAct/BioGRID) [PMID 28514442, 33961781]; CFTR (IntAct) [PMID 35156780]; GSTP1 (BioGRID) [PMID 26344197]; MOCS2 (BioGRID) [PMID 33961781]; NFRKB (BioGRID) [PMID 35831314]; NMD3 (IntAct/BioGRID) [PMID 28514442, 33961781]; PLEKHA4 (BioGRID) [PMID 31091453]; SIRT2 (IntAct/BioGRID) [PMID 28514442, 33961781]; SPDL1 (IntAct/BioGRID) [PMID 28514442, 33961781]; THEM4 (BioGRID) [PMID 28514442, 33961781].